Organism: Homo sapiens
Source: miEAA, GO Annotations indirect mature

microRNAs (99):
hsa-miR-103a-3p, hsa-miR-107, hsa-miR-1233-5p, hsa-miR-1245b-3p, hsa-miR-1273h-5p, hsa-miR-1285-3p, hsa-miR-1301-3p, hsa-miR-137-3p, hsa-miR-140-3p, hsa-miR-148a-3p, hsa-miR-148b-3p, hsa-miR-149-3p, hsa-miR-152-3p, hsa-miR-15a-5p, hsa-miR-15b-5p, hsa-miR-16-5p, hsa-miR-17-5p, hsa-miR-195-5p, hsa-miR-208a-3p, hsa-miR-208b-3p, hsa-miR-20a-5p, hsa-miR-24-3p, hsa-miR-25-3p, hsa-miR-302c-3p, hsa-miR-30a-5p,
hsa-miR-30b-3p, hsa-miR-3153, hsa-miR-3187-5p, hsa-miR-32-5p, hsa-miR-328-5p, hsa-miR-331-3p, hsa-miR-3617-5p, hsa-miR-363-3p, hsa-miR-3658, hsa-miR-367-3p, hsa-miR-3689a-3p, hsa-miR-3689b-3p, hsa-miR-3689c, hsa-miR-424-5p, hsa-miR-4253, hsa-miR-4282, hsa-miR-4286, hsa-miR-4292, hsa-miR-4422, hsa-miR-4505, hsa-miR-4640-5p, hsa-miR-4697-3p, hsa-miR-4726-5p, hsa-miR-4728-5p, hsa-miR-4738-5p,
hsa-miR-4779, hsa-miR-484, hsa-miR-497-5p, hsa-miR-499a-5p, hsa-miR-5047, hsa-miR-5189-5p, hsa-miR-520f-3p, hsa-miR-5582-3p, hsa-miR-570-3p, hsa-miR-5787, hsa-miR-6076, hsa-miR-6089, hsa-miR-612, hsa-miR-615-3p, hsa-miR-641, hsa-miR-6508-3p, hsa-miR-6721-5p, hsa-miR-6731-5p, hsa-miR-6733-5p, hsa-miR-6739-5p, hsa-miR-6756-5p, hsa-miR-6758-5p, hsa-miR-6766-5p, hsa-miR-6778-5p, hsa-miR-6779-5p,
hsa-miR-6780a-5p, hsa-miR-6783-5p, hsa-miR-6785-5p, hsa-miR-6791-5p, hsa-miR-6797-3p, hsa-miR-6799-5p, hsa-miR-6805-5p, hsa-miR-6835-3p, hsa-miR-6838-5p, hsa-miR-6856-5p, hsa-miR-6860, hsa-miR-6862-5p, hsa-miR-6883-5p, hsa-miR-6885-5p, hsa-miR-7106-5p, hsa-miR-7156-3p, hsa-miR-760, hsa-miR-7856-5p, hsa-miR-8063, hsa-miR-8085, hsa-miR-92a-3p, hsa-miR-92b-3p, hsa-miR-936, hsa-miR-939-3p

microRNA set: viral translation (GO:0019081)
